Organism: Schizosaccharomyces pombe
Source: Gene Ontology annotations
Aspect: molecular function
Evidence codes: ISM sequence model

Genes annotated directly (1):
- SPOM_SPAC29B12.13: enables, ISM

GO term: S-(hydroxymethyl)glutathione synthase activity
Catalysis of the reaction: S-(hydroxymethyl)glutathione = formaldehyde + glutathione.
Identifier: GO:0051907
Synonyms: glutathione-dependent formaldehyde-activating enzyme activity
Parent terms: is a carbon-sulfur lyase activity
